Compound: WAY-639299
Species: Homo sapiens
Database: Probes & Drugs

Targets (7):
- ALDH1A1 (aldehyde dehydrogenase 1 family member A1): biochemical pActivity 4.5
- KDM4E (lysine demethylase 4E): biochemical pActivity 4.55
- KMT2A (lysine methyltransferase 2A): biochemical pActivity 4.85
- LMNA (lamin A/C): biochemical pActivity 4.8
- MAPT (microtubule associated protein tau): biochemical pActivity 5.45
- MEN1 (menin 1): biochemical pActivity 4.85
- RORC (RAR related orphan receptor C): biochemical pActivity 4.65
